Cell type: Cytotoxic lymphocyte, Skin, Melanoma
Species: Homo sapiens
Database: CellMarker 2.0
Papers: Functional heterogeneity of lymphocytic patterns in primary melanoma dissected through single-cell multiplexing. eLife 2020 (PMID 32057296)
Tissue: Skin
Condition: Melanoma

Marker genes (2):
- CD8A (CD8 subunit alpha): reported as CD8; experiment (PMID 32057296)
- CD3: experiment (PMID 32057296)
